SNUC2A
Homo sapiens, Harmonizome dataset CCLE Cell Line Gene CNV Profiles

disease: colorectal carcinoma (Cell Line Ontology, CLO_0009104)

Set type: cell line
Association: gene-cell line associations by copy number variation of gene across cell lines
Measurement: copy number variation by microarray

High copy number (144):
- EPC2 (enhancer of polycomb 2)
- PGA4 (pepsinogen A4)
- PGA5 (pepsinogen A5)
- LOC728739 (programmed cell death 2 pseudogene)
- RPS6KA2 (ribosomal protein S6 kinase A2)
- PBX1 (PBX homeobox 1)
- CUL3 (cullin 3)
- CCNG2 (cyclin G2)
- RBL2 (RB transcriptional corepressor like 2)
- GMPPA (GDP-mannose pyrophosphorylase A)
- SPEG (striated muscle enriched protein kinase)
- DES (desmin)
- LIN28B-AS1 (LIN28B antisense RNA 1)
- TEX44 (testis expressed 44)
- POPDC3 (popeye domain cAMP effector 3)
- POPDC1-AS1 (POPDC1 antisense RNA 1)
- POPDC1 (popeye domain cAMP effector 1)
- HACE1 (HECT domain and ankyrin repeat containing E3 ubiquitin protein ligase 1)
- AMD1 (adenosylmethionine decarboxylase 1)
- PREP (prolyl endopeptidase)
- LIN28B (lin-28 RNA binding posttranscriptional regulator B)
- SNX3 (sorting nexin 3)
- SCML4 (Scm polycomb group protein like 4)
- RPF2 (ribosome production factor 2 homolog)
- GTF3C6 (general transcription factor IIIC subunit 6)
- GPR6 (G protein-coupled receptor 6)
- ARMC2 (armadillo repeat containing 2)
- SESN1 (sestrin 1)
- CEP57L1 (centrosomal protein 57 like 1)
- GSTM2P1 (glutathione S-transferase mu 2 pseudogene 1)
- CCDC162P (coiled-coil domain containing 162, pseudogene)
- CD164 (CD164 molecule)
- DDO (D-aspartate oxidase)
- METTL24 (methyltransferase like 24)
- HDAC2 (histone deacetylase 2)
- NR2E1 (nuclear receptor subfamily 2 group E member 1)
- MTRES1 (mitochondrial transcription rescue factor 1)
- RWDD1 (RWD domain containing 1)
- SMIM31 (small integral membrane protein 31)
- SLC16A10 (solute carrier family 16 member 10)
- CALHM5 (calcium homeostasis modulator family member 5)
- CALHM4 (calcium homeostasis modulator family member 4)
- MARCKS (myristoylated alanine rich protein kinase C substrate)
- MROCKI (MARCKS cis regulating lncRNA promoter of cytokines and inflammation)
- HS3ST5 (heparan sulfate-glucosamine 3-sulfotransferase 5)
- CDC40 (cell division cycle 40)
- WASF1 (WASP family member 1)
- CDK19 (cyclin dependent kinase 19)
- PPIL6 (peptidylprolyl isomerase like 6)
- SMPD2 (sphingomyelin phosphodiesterase 2)
- MICAL1 (microtubule associated monooxygenase, calponin and LIM domain containing 1)
- FAM162B (family with sequence similarity 162 member B)
- KPNA5 (karyopherin subunit alpha 5)
- ZUP1 (zinc finger containing ubiquitin peptidase 1)
- RSPH4A (radial spoke head component 4A)
- CALHM6 (calcium homeostasis modulator family member 6)
- LINC00222 (long independently transcribed non-coding RNA 222)
- TRAPPC3L (trafficking protein particle complex subunit 3L)
- SEC63 (SEC63 protein translocation regulator)
- OSTM1 (osteoclastogenesis associated transmembrane protein 1)
- TSPYL1 (TSPY like 1)
- ZBTB24 (zinc finger and BTB domain containing 24)
- SLC22A16 (solute carrier family 22 member 16)
- FOXO3 (forkhead box O3)
- ATG5 (autophagy related 5)
- PRDM1 (PR/SET domain 1)
- SOBP (sine oculis binding protein homolog)
- PDSS2 (decaprenyl diphosphate synthase subunit 2)
- SLC60A2 (solute carrier family 60 member 2)
- DSE (dermatan sulfate epimerase)
- GRIK2 (glutamate ionotropic receptor kainate type subunit 2)
- FIG4 (FIG4 phosphoinositide 5-phosphatase)
- CRYBG1 (crystallin beta-gamma domain containing 1)
- TSPYL4 (TSPY like 4)
- LOC100422737
- BEND3 (BEN domain containing 3)
- COL10A1 (collagen type X alpha 1 chain)
- NT5DC1 (5'-nucleotidase domain containing 1)
- TPI1P3 (triosephosphate isomerase 1 pseudogene 3)
- AFG1L (AFG1 like ATPase)
- QRSL1 (glutaminyl-tRNA amidotransferase subunit QRSL1)
- RFPL4B (ret finger protein like 4B)
- RTN4IP1 (reticulon 4 interacting protein 1)
- ASF1A (anti-silencing function 1A histone chaperone)
- MCM9 (minichromosome maintenance 9 homologous recombination repair factor)
- TRAF3IP2 (TRAF3 interacting protein 2)
- TRAF3IP2-AS1 (TRAF3IP2 antisense RNA 1)
- MIR548B (microRNA 548b)
- VGLL2 (vestigial like family member 2)
- REV3L (REV3 like, DNA directed polymerase zeta catalytic subunit)
- RFX6 (regulatory factor X6)
- GPRC6A (G protein-coupled receptor class C group 6 member A)
- LINC02880 (long independently transcribed non-coding RNA 2880)
- AK9 (adenylate kinase 9)
- TUBE1 (tubulin epsilon 1)
- CCN6 (cellular communication network factor 6)
- FAM229B (family with sequence similarity 229 member B)
- LAMA4 (laminin subunit alpha 4)
- LOC285762 (uncharacterized LOC285762)
- NUS1 (NUS1 dehydrodolichyl diphosphate synthase subunit)
- ROS1 (ROS proto-oncogene 1, receptor tyrosine kinase)
- LOC100287632
- FRK (fyn related Src family tyrosine kinase)
- DCBLD1 (discoidin, CUB and LCCL domain containing 1)
- GOPC (golgi associated PDZ and coiled-coil motif containing)
- FYN (FYN proto-oncogene, Src family tyrosine kinase)
- GJA1 (gap junction protein alpha 1)
- FAM184A (family with sequence similarity 184 member A)
- BRD7P3 (bromodomain containing 7 pseudogene 3)
- TMEM200A (transmembrane protein 200A)
- OPRM1 (opioid receptor mu 1)
- SLC35F1 (solute carrier family 35 member F1)
- HDAC10 (histone deacetylase 10)
- PLXNB2 (plexin B2)
- MAPK11 (mitogen-activated protein kinase 11)
- MAPK12 (mitogen-activated protein kinase 12)
- MAN1A1 (mannosidase alpha class 1A member 1)
- TMEM244 (transmembrane protein 244)
- CLVS2 (clavesin 2)
- HSF2 (heat shock transcription factor 2)
- SERINC1 (serine incorporator 1)
- TAAR3P (trace amine associated receptor 3, pseudogene)
- TAAR1 (trace amine associated receptor 1)
- TAAR2 (trace amine associated receptor 2)
- TMEM242 (transmembrane protein 242)
- L3MBTL3 (L3MBTL histone methyl-lysine binding protein 3)
- MIR3939 (microRNA 3939)
- RNASET2 (ribonuclease T2)
- IPCEF1 (interaction protein for cytohesin exchange factors 1)
- SAMD3 (sterile alpha motif domain containing 3)
- TBC1D32 (TBC1 domain family member 32)
- CCR6 (C-C motif chemokine receptor 6)
- CEP43 (centrosomal protein 43)
- SMPDL3A (sphingomyelin phosphodiesterase acid like 3A)
- FABP7 (fatty acid binding protein 7)
- CEP85L (centrosomal protein 85L)
- C6orf58 (chromosome 6 open reading frame 58)
- TFB1M (transcription factor B1, mitochondrial)
- CLDN20 (claudin 20)
- TAAR5 (trace amine associated receptor 5)
- SCAF8 (SR-related CTD associated factor 8)
- TRDN (triadin)
- AFDN-DT (AFDN divergent transcript)
- GPR31 (G protein-coupled receptor 31)

Low copy number (273):
CMTM8, EOMES, DUSP7, CHIA, LOC285074, SUSD4, SUGCT, CHIAP2, CACNA2D2, CASC2, VCAN, SKA2, MIR454, PRR11, MIR301A, USP43, CADM1, MIR205, MIR205HG, CD34, G0S2, HSD11B1, IRF6, TRAF3IP3, C1orf74,
LOC286083, ACSM2A, RCOR3, NEK2, LINC00467, BATF3, SERTAD4-AS1, SERTAD4, VASH2, ANGEL2, FLVCR1, FLVCR1-DT, TATDN3, MIR4260, EVPLL, MIR29B2, MIR29C, LOC148696, UTP25, NAA15, RPS6KC1, TRIM37, DTL, MIR3122, TRAF5,
SLC30A1, RD3, SYT14, ATF3, GARIN4, PACC1, SNORA16B, PPP2R5A, NENF, NSL1, KCTD3, CAMK1G, PROX1, LINC00538, COX7A2L, LINC01126, ZFP36L2, OXER1, MTA3, HAAO, EN2, INTS7, DYNC2LI1, LOC728819, TMEM247,
RHOQ, LINC01118, CRIPT, PIGF, ATP6V1E2, MCFD2, CALM2, LOC340107, LINC01119, PLXNA2, CLSTN2, LINC02898, LOC388942, PKDCC, KCNG3, LPGAT1, ABCG5, PPM1B, SLC3A1, SIX2, LINC01121, SIX3, STPG4, MIR559, EPCAM,
LRPPRC, MSH6, FKBP14, MTURN, MIR550A3, CENPF, SMYD2, PREPL, SOCS5, PLEKHA8, WIPF3, DPY19L2P3, ZNRF2P2, ABCG8, KCNK2, SCRN1, CD101, PLEKHH2, MIR548AD, KCNK12, TTC7A, LOC649352, KCNH1, SRBD1, FAM74A4,
DAB1, EML4, MSH2, BCAS1, EPAS1, CIMAP3, HENMT1, VCX3A, GSTM5, EPS8L3, GSTM3, TLCD4-RWDD3, EEIG2, UBL4B, ALX3, GPSM2, FAM90A10, FAM90A7, PDE3B, CYP2R1, MACROD2-AS1, HCG26, HCP5, MIR197, GNAT2,
PRPF38B, GPR61, CYB561D1, ATXN7L2, SYPL2, CELSR2, PSRC1, SARS1, GNAI3, MYBPHL, PSMA5, SCARNA2, TMEM167B, TAF13, SLC6A17, RBM15, CSF1, STRIP1, AHCYL1, AMPD2, SPATA42, TNFRSF19, PELI3, MRPL11, MIR4770,
NAALADL2-AS3, SAMD12, SPAG11A, MICA, RAP1A, INKA2-AS1, DDX20, C1orf162, WDR77, OVGP1, ATP5PB, FNDC7, LINC01160, VAV3-AS1, AMIGO1, SORT1, CFAP276, ELAPOR1, RBFOX1, KCNA2, KCNA3, LAMTOR5, CYMP, PROK1, PRMT6,
ZFP90, KCNA10, TSPAN2, TSHB, LAMB3, INKA2, DEFB4B, PDZRN4, DRAM2, CEPT1, LRIF1, CD53, LOC440600, SLC16A4, DEFB4A, PPM1J, RHOC, MOV10, TAFA3, CAPZA1, AKR7A2P1, SLC16A1, LOC643441, CHI3L2, ATP11AUN,
NPIPB3, LOC100190986, DENND2D, KCND3, CDH3, KCNC4, PRKN, MIR4256, AP4B1-AS1, BCL2L15, PTPN22, PGBP, CSDE1, NRAS, SIKE1, PHTF1, CTTNBP2NL, ZNF705B, STXBP3, CDH1, WNT2B, ST7L, DCLRE1B, AP4B1, RSBN1,
SLC7A5P2, BCAS2, TRIM33, SYCP1, DENND2C, AMPD1, HIPK1, SDHAP1, SMG1P3, ESRRG, NGF, MAGI3, GSTM4, CAMKMT, HHAT, ADORA3, OLFML3, NEGR1, CLCC1, RSL1D1, SYT6, THADA, LRIG2
